Organism: Homo sapiens
Source: Harmonizome dataset PFOCR Pathway Figure Associations 2023
Set type: pathway

Genes (8):
- CYP27A1 (cytochrome P450 family 27 subfamily A member 1)
- CYP7A1 (cytochrome P450 family 7 subfamily A member 1)
- CYP7B1 (cytochrome P450 family 7 subfamily B member 1)
- CYP8B1 (cytochrome P450 family 8 subfamily B member 1)
- FGF19 (fibroblast growth factor 19)
- FGF21 (fibroblast growth factor 21)
- FGFR4 (fibroblast growth factor receptor 4)
- KLB (klotho beta)

Gene list: PMC3060878__F5
FGF19 Regulates Cell Proliferation, Glucose and Bile Acid Metabolism via FGFR4-Dependent and Independent Pathways (Pathway Figure Optical Character Recognition, )
Study: PMC3060878
Link: https://pfocr.wikipathways.org/figures/PMC3060878__F5.html
